Organism: Homo sapiens
Source: Enrichr library Rare Diseases AutoRIF ARCHS4 Predictions
Set type: genes associated with a disease
Resource: https://amp.pharm.mssm.edu/geneshot/

Genes (200):
COBL, MFN2, NDRG4, SEPTIN4, APLP1, CAMK2B, BIN1, FAM168A, SPTBN4, MAP4, PAQR6, PEX5L, PPFIA4, SLC17A7, GPRC5B, ATP1A2, DYNLL2, FAM131B, KCNT1, RPH3A, SULT4A1, ARHGEF25, SHISA4, PPP2R2C, SYNPO,
AGAP2, MAP1A, KCNS1, DLG4, GABARAPL1, KCNJ10, AK5, RAPGEF4, GABBR1, DBNDD2, FGF1, CAMKK2, CA11, RBFOX1, NRGN, KCNH3, CEND1, RUNDC3A, CTIF, KIF5A, GAS7, MAPK8IP2, AGAP3, PHYHIP, LYNX1,
NACC2, UNC5A, SNPH, CORO6, KCNJ4, FAM163B, ZBTB47, YWHAH, SEPTIN5, TEF, SCAMP5, CHRM1, RAB6B, DOCK3, SYN2, MRAS, KCNC1, ABLIM2, OGDH, SLC12A5, BRSK1, KIAA0513, ATP2A2, ARHGEF11, ITPK1,
CHN1, PLEKHM2, NDRG2, SLC6A17, CPLX1, EPB41L3, GABRD, DNAJC6, CLIP2, KIF1A, TUBB4A, PIP5K1C, LMTK1, MAPRE3, ATP2B2, PACSIN1, CABP1, TOM1L2, TP53INP2, CAMK2A, RAB3A, OLFM1, LGI3, TPPP, SPTAN1,
PRKAR1B, SNAP91, PSD, TMEM151B, SNAP25, NGEF, ABR, HCN2, SLC25A23, PNMA8B, FBXL16, SCN2B, IDS, PDZD4, ADAM11, THRA, EPB41L1, WBP2, GNAO1, SORT1, JPH3, DIRAS2, CLSTN3, HPCAL4, RIMS3,
SNCB, SNTA1, DIRAS1, B3GAT1, SYP, KIF1B, ADORA1, SCN4B, SCN1B, CLIP3, CADM3, BCL2L2, ATP2B3, SYNGR1, SLC6A7, MTURN, VSNL1, TMEM235, PLEKHB1, GRIN1, NAPB, SV2B, DDN, NRXN2, SLC22A17,
PRKACA, SLC8A2, SIRPA, YWHAG, CARNS1, KIF1C, DAAM2, CALM3, BSN, PI4KA, MBP, PDE4DIP, DLGAP1, KCNJ9, ACO2, DNM1, MAP3K10, UNC13A, STX1B, SLC1A2, NPTXR, VAMP2, MAPK8IP1, ATP1A3, SYN1,
PPP3R1, CALM1, CPLX2, RP5-1187M17.10, FAIM2, PTGDS, NCS1, MTSS2, PCDHGC5, STXBP1, KCNA2, KLC2, ADGRB2, CAMTA2, NCDN, GDI1, CLCN4, TOLLIP, PKD1, DTNA, ASPNAT, LMTK3, ABCA2, HHATL, DNAJB2

Gene list: Isaac's syndrome
